Organism: Homo sapiens
Source: Harmonizome dataset GO Biological Process Annotations 2025
Set type: biological process
Association: gene-biological process associations from curated gene annotations
Measurement: association by literature curation

Genes (1):
TNNT1

Gene set: slow-twitch skeletal muscle fiber contraction
A process in which force is generated within slow-twitch skeletal muscle tissue, resulting in a change in muscle geometry. Force generation involves a chemo-mechanical energy conversion step that is carried out by the actin/myosin complex activity, which generates force through ATP hydrolysis. The slow-twitch skeletal muscle is characterized by slow time parameters, low force development and resistance to fatigue. (Gene Ontology, GO_0031444)
Link: http://amigo.geneontology.org/amigo/term/GO:0031444
